positive regulation of lipid catabolic process
Homo sapiens, Harmonizome dataset GO Biological Process Annotations 2023

Any process that activates or increases the frequency, rate or extent of the chemical reactions and pathways resulting in the breakdown of lipids. (Gene Ontology, GO_0050996)

Link: http://amigo.geneontology.org/amigo/term/GO_0050996
Set type: biological process
Association: gene-biological process associations from curated gene annotations
Measurement: association by literature curation

Genes (21):
- ABCD2 (ATP binding cassette subfamily D member 2)
- PLIN5 (perilipin 5)
- PPARA (peroxisome proliferator activated receptor alpha)
- AKT2 (AKT serine/threonine kinase 2)
- IRS1 (insulin receptor substrate 1)
- TWIST1 (twist family bHLH transcription factor 1)
- ABHD5 (abhydrolase domain containing 5, lysophosphatidic acid acyltransferase)
- AADAC (arylacetamide deacetylase)
- FLNB (filamin B)
- PNPLA2 (patatin like domain 2, triacylglycerol lipase)
- MTLN (mitoregulin)
- APOC2 (apolipoprotein C2)
- IRS2 (insulin receptor substrate 2)
- ABCD1 (ATP binding cassette subfamily D member 1)
- IL1B (interleukin 1 beta)
- APOA2 (apolipoprotein A2)
- ANGPTL3 (angiopoietin like 3)
- DAGLB (diacylglycerol lipase beta)
- APOA4 (apolipoprotein A4)
- PRKCD (protein kinase C delta)
- APOA5 (apolipoprotein A5)
